Organism: Candida dubliniensis CD36
Source: Gene Ontology annotations
Aspect: biological process
Evidence codes: IEA electronic annotation

Genes annotated directly (2):
- RAD51 (recombinase): acts upstream of or within, IEA
- MPH1 (3'-5' DNA helicase): acts upstream of or within, IEA

GO term: recombinational interstrand cross-link repair
Removal of a DNA interstrand crosslink (a covalent attachment of DNA bases on opposite strands of the DNA) and restoration of the DNA by a mechanism that involves the exchange, reciprocal or nonreciprocal, of genetic material between the broken DNA molecule and a homologous DNA region.
Identifier: GO:0036298
Synonyms: recombination-dependent interstrand cross-link repair
Parent terms: is a recombinational repair; is a interstrand cross-link repair
